Organism: Caenorhabditis elegans
Source: WormEnrichr library GO Biological Process GeneRIF
Set type: genes linked to the term through PubMed papers that mention both

Genes (32):
tni-1, par-3, pop-1, hlh-16, pha-4, pmr-1, lin-44, arx-2, mau-2, cdc-42, par-6, mrck-1, sax-3, hmr-1, apr-1, gsk-3, mom-5, arx-1, pfn-1, npp-19, pac-1, rib-2, ced-10, sec-23, tam-1,
sax-7, cyk-1, tnt-4, mom-2, wve-1, skn-1, vab-1

Gene set: gastrulation (GO:0007369)
